GO term: regulation of intrinsic apoptotic signaling pathway
Species: Gallus gallus
Database: Gene Ontology annotations
Description: Any process that modulates the frequency, rate or extent of intrinsic apoptotic signaling pathway.
Identifier: GO:2001242
Synonyms: regulation of intrinsic apoptotic pathway; regulation of intrinsic apoptotic signalling pathway; regulation of mitochondrial-mediated apoptotic pathway
Parent terms: is a regulation of intracellular signal transduction; is a regulation of apoptotic signaling pathway
Regulates: regulates intrinsic apoptotic signaling pathway
Child terms with annotated genes: regulation of oxidative stress-induced intrinsic apoptotic signaling pathway (22); regulation of intrinsic apoptotic signaling pathway in response to osmotic stress (1); regulation of intrinsic apoptotic signaling pathway in response to DNA damage (12); regulation of endoplasmic reticulum stress-induced intrinsic apoptotic signaling pathway (15); regulation of intrinsic apoptotic signaling pathway by p53 class mediator (14); regulation of hypoxia-induced intrinsic apoptotic signaling pathway (2); regulation of nitrosative stress-induced intrinsic apoptotic signaling pathway (2); negative regulation of intrinsic apoptotic signaling pathway (48); positive regulation of intrinsic apoptotic signaling pathway (21)
Aspect: biological process
Evidence codes: IBA biological aspect of ancestor; IEA electronic annotation

Genes annotated directly (3):
- CYLD (CYLD lysine 63 deubiquitinase): involved in, IBA; IEA
- DAPK2 (death associated protein kinase 2): involved in, IEA
- PTPMT1 (protein tyrosine phosphatase, mitochondrial 1): involved in, IEA

Further genes annotated to more specific terms (72):
MSX1, CD74, NCK1, DDIAS, NFE2L2, OPA1, HIF1A, FZD1, PARL, WFS1, DFNA5, RACK1, URI1, TP53BP1, NONO, HERPUD1, BCLAF1, ACKR3, NME5, CLU, A0A8V1AJI2, HYOU1, SIRT1, NOC2L, SIAH1,
DNAJA1, MIF, KDM1A, A0A8V1A7Z6, NKX3-1, FIS1, LOC107050103, BCL2, ATAD5, G2E3, LRRK2, BID, MDM2, ERP29, PARK2, CREB3L4, PINK1, PPIF, SLC9A3R1, LOC419074, SFPQ, TRIM32, SRC, PPEF1, TRIAP1,
EIF2AK3, LCK, HSPB1, P4HB, MCL1, FBXW7, ZNF385A, PARK7, PTPN1, BECN1, ATF4, MMP9, BCL2L1, RPS7, UBQLN1, YBX3, CAV1, CTNNB1, IL10, SOD2, BAG5, MYC
